Curated Gene Ontology annotations of one organism
Evidence codes: ISS sequence or structural similarity

guanine phosphoribosyltransferase activity (molecular function, GO:0052657)
- hpt (Hypoxanthine-guanine phosphoribosyltransferase): enables, ISS

hypoxanthine phosphoribosyltransferase activity (molecular function, GO:0004422)
- hpt: enables, ISS

Organism: Streptococcus thermophilus CNRZ1066
